Organism: Homo sapiens
Source: Harmonizome dataset TargetScan Predicted Nonconserved microRNA Targets
Set type: microRNA
Association: target gene-microRNA associations predicted using nonconserved miRNA seed sequences
Measurement: association by computational motif search

Genes (807):
DPY19L3, METTL27, ZNF138, CDX2, NSUN2, FAM124B, STX3, GIGYF2, VSTM4, ZNF273, ARHGEF39, NID1, TUBA1B, C21orf91, AP3B2, TRIM4, YBEY, STK36, SLC11A2, POLR1H, MPZL2, FBXO7, MCEMP1, SEPTIN1, EGFR,
COQ10B, P4HA3, POLR3E, SPINK7, CNTLN, NANOS1, HES7, DCUN1D3, PLEK, FBXO42, MRPL11, PTGIS, DORIP1, DNM1L, PPP1R14C, ALKBH8, BTNL8, ESRRB, TP53RK, TYW3, FGF18, STRADB, EXD2, TMEM260, SPRY3,
TEC, CCDC174, HPS4, MT1M, MT1E, TRAF4, MT1F, PECR, L3MBTL4, TRIM34, OSBPL11, SH3BP4, MT1B, AKAP8, LETM2, PCTP, SARDH, IL12RB1, C17orf67, TRIM72, FSHR, VPS45, MEN1, VPS39, SALL2,
UBR7, ARRB1, CASP2, SOX14, IL10RB, SUCLG2, BACE2, SLC11A1, LRRC19, THAP11, SEPTIN14, PIN4, TREM1, PKIA, KLF1, MUC12, LRRC8A, F8, HOOK2, PLEKHG6, AJAP1, ZNHIT3, REEP1, MUM1, TSPAN2,
TRIM9, GAL3ST4, ACP2, CCL26, PSMB11, GTF2H1, NTSR1, C1orf105, SERHL2, KCTD14, RBM33, G6PC3, FRAT2, ELOB, ZBTB24, SPACA4, XPO6, CTXN2, SNX16, TMEM218, KLK13, SDF2, RFTN2, CERS2, CYP4F8,
PLEKHM3, SENP5, NR2E3, RNASEH2B, ZNF764, FUT1, SMIM43, C16orf82, SLCO2A1, DYSF, RNF220, VAPA, ADTRP, UBP1, ATG16L1, TMEM87A, TOMM20, INPP5K, RPS6KA4, CHD7, USP13, WDR47, RNASE13, HS3ST2, CTAGE1,
ZC2HC1C, SNHG28, CRYBB2, HLA-DPB1, POLR2J3, HCK, INTS15, KHDC4, C19orf18, TRPC4AP, ACE2, PXDC1, GPR4, MEAF6, PHTF2, SRPRA, C2CD2, PDE7A, ICOSLG, SLC4A5, CEND1, KRT82, ALDH5A1, MADD, TMOD1,
SEL1L, PLA2G5, RTL5, UBE2D4, SPPL2B, ATP6V0D2, SPRR2D, SCRT2, KRTAP24-1, ATG101, KIFC2, PRIMA1, PCGF3, MAN2A2, TMEM140, S100A5, BMPR1B, WNT8B, DPP4, CLDN8, GOLGA6L9, CCDC9, DESI1, ALDH1B1, GALC,
ASXL1, PIPOX, CEP85, FBXO16, DDX51, HMBOX1, ZC3HAV1L, ZNF488, KRABD3, SPRR2F, THEM4, IL18R1, CRCP, CYP19A1, SIDT1, BNC2, PDCD11, SPRR2A, ADAM29, PLP1, CHRNA3, NECTIN2, ULK4, LMAN1, KCNS1,
DCAF8, CFAP73, NANOS3, FNDC7, USH1G, RWDD4, ENTPD3, SAV1, SYNPO, KRTAP5-8, CYP4F11, PITPNM2, PKP2, FGFR2, AMT, MT2A, RBM22, TP53, PDE11A, UBE3B, SNAP29, ITCH, ST8SIA2, FAM81A, GPSM1,
ZBTB7B, ZNF212, STAT5B, POLL, ASB6, LTBP3, AADACL3, ARHGEF40, TNFSF14, AKAP11, RASA3, LAMC3, KCNQ4, MXD1, TCOF1, ULK2, UBL4B, TRPM4, FGFR1, CAPN10, PRR34, EPPIN, PER2, LCN10, C1QTNF1,
RASAL1, CPNE7, ARFIP2, CDC42EP1, SLC34A2, AAK1, UBASH3B, GOLGA6L10, PRDM2, APOLD1, SH2D1B, PPBP, JADE1, VEZT, KATNAL1, GRIP2, ASF1A, PSD4, ANO7, CDK5R1, VAMP3, PPP5D1P, ZDHHC12, LINC03040, PLXNA1,
GOLGA7, MSMO1, TAB1, PTPRH, NDUFC2-KCTD14, TIMELESS, DLAT, KLHL25, RNF41, FN3K, RASSF5, AMPD2, PEX14, KMT2B, RHOA, MIMS1, DCTPP1, S100A1, ITPK1, TDRD10, POM121L12, AFF3, ZNF674, FZD8, ZNF629,
FUT3, FUT5, PKIG, FUT6, SLCO1A2, WDCP, CDC42EP2, VGF, PLA2G4F, TIMP3, MTG1, KRT38, ADIRF, PRSS46P, UBE2F, PTPRT, ADORA3, MAP6, ANKS4B, DBX2, PIGU, GZF1, SLX4, PTDSS2, NAXD,
SERPINA9, KIF6, GRIA3, AP3D1, ZNF43, C10orf55, TNC, NAGA, SFXN1, RASGRP4, ZNF814, CD5, CTNND2, SNAPC3, NXPH2, EPS8L2, ATPSCKMT, FNIP1, BAIAP2L1, FUS, AFG3L2, DNAJB12, PLEKHM1, THOC7, NUP98,
TTLL2, CLEC1A, POLDIP2, AFG1L, LSM10, BCL3, ATP6V0D1, STX6, ZBTB7A, COMMD4, SPRR2G, SHB, RAX2, PRR19, RAPGEF1, SYNGR2, FCRL4, SLC39A10, FKBP3, KBTBD3, PRCD, GALNT8, MYO1C, MYO1D, ZNF518B,
GPATCH4, WWP2, RPGRIP1L, CXCL8, POLD4, GNAO1, PTGER4, TDRD5, POLE3, PBOV1, KY, HHLA1, CTNNA1, HDAC9, DHDDS, C11orf86, SYN2, MYPOP, LZIC, PRSS16, ZNF572, PLEKHA7, SLAMF6, FUOM, BCL2L13,
WDPCP, AKR7A3, IDS, TRIM5, SANBR, ARMC10, TRAPPC14, SHANK2, CNGB1, ZBTB11, LTBP2, CACTIN, GABRA1, BMP8A, KCNJ3, CAMK2A, APLF, DBNL, RPS24, PRIM2, ZCCHC4, ZDHHC21, ZNF18, P3H3, LRP1,
GADD45B, CENPS, TMEM106C, AGPAT5, SULT1C2, STARD9, FBXO36, SEZ6L2, PRKG2, KPNA1, SEC16B, NKX2-8, ARHGEF26, THEM6, ARHGAP45, LIMK2, DUS4L, NUDT21, CSPG4, BCL7A, FHDC1, AKR7L, SLC7A8, DOT1L, LYNX1,
HTR1D, MED19, CYBB, CLIP3, ATP9A, TEAD3, DKK2, CHI3L2, NUDT2, REXO1L1P, EFR3B, CYP2E1, SIRPB1, TBX19, MYRF, SERINC5, GARS1, NME1, SWSAP1, MVK, BPY2B, BPY2C, SELENOH, PAICS, PPP3R2,
FBXL7, CSRNP2, MAST4, PAG1, ZNF248, ADM2, GALNT16, CNPPD1, ALDH18A1, ITPKB, TTC22, MPL, PRLR, CYP8B1, DIO1, KDR, GPSM3, BPY2, MPHOSPH6, TCERG1L, MPZL1, PDE3B, ZNF695, SBK1, PRR11,
ITGA3, FUT8, CAMKK2, TMEM242, COG5, RBM8A, AOPEP, PPL, FBXO10, TECPR1, CBX2, SOHLH1, CHMP4C, MBP, RNF217, ODF2, NPC1, SLC29A4, SAMD12, ST3GAL2, ABCA13, HYOU1, CLSTN1, E2F1, CRAT,
DIPK2B, MRPL9, PHLPP1, C7, SMG7, XKR5, SLITRK2, FXYD3, ITGA1, SOX5, STARD3, ODAD1, MME, RARRES2, AKT2, MYLK, KLF9, MIA3, ERMAP, KCNMA1, STPG4, BICDL1, BRINP2, RPP30, CLCN2,
AMBRA1, BRWD1, SHE, PARP10, MSL2, CS, KDELR1, PIN1, GPR153, RIBC1, SLC22A23, CTNS, RABL2A, SIT1, SEC14L2, ZNF747, GADL1, MYORG, MYT1, CCDC14, DEFB123, RPAP2, OSBP2, LRRC1, OIT3,
HNRNPUL1, WDR86, ISM2, TFEC, LMF1, VPS41, AQP2, IRF2, CCNP, ZNF784, RC3H2, TRIM26, KRI1, ASF1B, TECPR2, MBLAC2, ABL2, IGDCC4, APOBEC3A, ABCD4, AHCYL1, SGO1, PTPN18, A1BG, CEP350,
ACSF3, APOBEC3B, MVB12B, COPZ1, VPS33B, EPS15L1, ABLIM2, EIF4E, LRRC59, XRCC2, SLC36A4, PARVA, PDE8A, POLE, UBN1, GLUL, BCL2L11, GTPBP1, TUSC2, TRIT1, CPSF7, RAI14, ATP6V0C, ST6GALNAC6, CHEK1,
NFYC, GRWD1, UNC93B1, NYNRIN, ZFYVE26, UNC5B, RNF20, BRS3, UBOX5, MOB3B, LDAF1, FAM161B, MAP3K3, VPS8, CTDSPL, CHRNA2, NOX3, TLX1, ARID5B, CAPN13, RPS23, PDE8B, LRTOMT, NIPAL4, KIF1B,
MFSD11, ATG2A, FOSB, MAP3K13, ADAMTS14, MORN3, SOX7, ANK1, METTL1, STRN4, COPS7B, TMEM214, TUBB4B, BEST4, TMEM115, FAM241A, MTRFR, FOXL1, CD2BP2, SNTN, KREMEN1, RBM4, PTPN9, ESS2, BMF,
ODF2L, RBM14-RBM4, SLC68A1, TRIM41, LPCAT2, CTTNBP2NL, CAPN5, SH2D4B, DDN, SDR39U1, PRSS54, ZNF501, AMER1, CPLX2, CD177, LHPP, LCLAT1, GJB4, LRRTM4, PPP1R27, ZSCAN30, PHF8, SMARCD1, VPS52, LHX5,
DCAF12, RBMX, NHSL1, FAM43B, PRDM5, BRAP, TAL2, HBQ1, EARS2, BTN2A2, RAB11FIP3, HOXA7, STOX2, MTHFD1L, IRF4, GABPB1, RAB11FIP1, NAA16, ANKRD65, PSORS1C1, BAX, KCNC1, PROK1, MID1, COX6B1,
N4BP2, R3HCC1, SLC1A5, GNL1, FRMD1, CORO1C, PAIP1, FOXN4, PPP1R1B, TFPI, GNG11, UBASH3A, PSRC1, OAS2, DCAF17, NKX2-1, ATP5IF1, SCO1, CMTM8, LRP11, DUSP3, POFUT1, TTC9, NONO, CTNNBL1,
DAND5, TPD52L3, JAKMIP3, NRARP, PRR14, ZNF124, NR3C1, SAMD10, MYO6, OAS3, LRRC32, EZH1, STK10, PVR, BABAM1, MOB3A, NPNT, CELSR1, PPP1R13L, IL18BP, EVL, DDX52, LINC02898, L1CAM, KLK5,
CBFB, IFT70B, PLS3, PLCD3, ONECUT2, XXYLT1, ELF3

Set: hsa-miR-3192
Link: http://www.targetscan.org/cgi-bin/targetscan/vert_70/targetscan.cgi?mirg=hsa-miR-3192
